Organism: Rattus norvegicus
Source: Gene Ontology annotations
Aspect: molecular function
Evidence codes: IEA electronic annotation; ISO sequence orthology

Genes annotated directly (4):
- Phax (phosphorylated adaptor for RNA export): enables, IEA; ISO
- Piwil1 (piwi-like RNA-mediated gene silencing 1): enables, IEA; ISO
- Srrt (serrate, RNA effector molecule): enables, IEA; ISO
- Zc3h18 (zinc finger CCCH-type containing 18): enables, ISO

GO term: mRNA cap binding complex binding
Binding to a mRNA cap binding complex.
Identifier: GO:0140262
Parent terms: is a protein-containing complex binding
